Organism: Mus musculus
Source: Enrichr library MGI Mammalian Phenotype 2017
Set type: genes associated with a phenotype

Genes (36):
- Adcyap1 (adenylate cyclase activating polypeptide 1)
- Agtr2 (angiotensin II receptor, type 2)
- Apoe (apolipoprotein E)
- Atp1a1 (ATPase, Na+/K+ transporting, alpha 1 polypeptide)
- Cnr1 (cannabinoid receptor 1)
- Crh (corticotropin releasing hormone)
- Cyp11b1 (cytochrome P450, family 11, subfamily b, polypeptide 1)
- Dbh (dopamine beta hydroxylase)
- Dhcr7 (7-dehydrocholesterol reductase)
- Dlg4 (discs large MAGUK scaffold protein 4)
- Drd2 (dopamine receptor D2)
- Ghr (growth hormone receptor)
- Grid2 (glutamate receptor, ionotropic, delta 2)
- Gtf2ird1 (general transcription factor II I repeat domain-containing 1)
- Hsd11b1 (hydroxysteroid 11-beta dehydrogenase 1)
- Htr2c (5-hydroxytryptamine (serotonin) receptor 2C)
- Lep (leptin)
- Lepr (leptin receptor)
- Mchr1 (melanin-concentrating hormone receptor 1)
- Men1 (multiple endocrine neoplasia 1)
- Npy1r (neuropeptide Y receptor Y1)
- Npy5r (neuropeptide Y receptor Y5)
- Nr3c1 (nuclear receptor subfamily 3, group C, member 1)
- Pdyn (prodynorphin)
- Pla2g10 (phospholipase A2, group X)
- Plat (plasminogen activator, tissue)
- Pomc (pro-opiomelanocortin-alpha)
- Prop1 (paired like homeodomain factor 1)
- Rai1 (retinoic acid induced 1)
- Scg5 (secretogranin V)
- Sst (somatostatin)
- Tgfb1 (transforming growth factor, beta 1)
- Traf3 (TNF receptor-associated factor 3)
- Wfs1 (wolframin ER transmembrane glycoprotein)
- Whrn (whirlin)
- Zeb1 (zinc finger E-box binding homeobox 1)

Gene list: MP:0001745 increased circulating corticosterone level
